# regulation of axonogenesis

Organism: Drosophila melanogaster
Source: Gene Ontology annotations
Aspect: biological process
Evidence codes: IBA biological aspect of ancestor; IDA direct assay; IEA electronic annotation; IGI genetic interaction; IMP mutant phenotype

Any process that modulates the frequency, rate or extent of axonogenesis, the generation of an axon, the long process of a neuron.

Genes annotated directly (23):
- Cdc42 (Cell division cycle 42): involved in, IGI with LIMK1 PMID:15572110
- DAAM (Dishevelled Associated Activator of Morphogenesis): involved in, IDA PMID:19052223
- Dscam1 (Down syndrome cell adhesion molecule 1): involved in, IMP PMID:17581959
- dsh (dishevelled): involved in, IMP PMID:24303071
- eve (even skipped): involved in, IMP PMID:13129849
- fra (frazzled): involved in, IGI with Trim9 PMID:22084112; IMP PMID:22084112
- fz2 (frizzled 2): involved in, IMP PMID:24303071
- HUWE1 (HECT, UBA and WWE domain containing E3 ubiquitin protein ligase 1): involved in, IMP PMID:24303071
- LIMK1 (LIM domain kinase 1): involved in, IMP PMID:15572110
- Pak (p21-activated kinase): involved in, IGI with LIMK1 PMID:15572110; IBA
- Pak3 (Pak3): involved in, IBA
- pbl (pebble): involved in, IGI with LIMK1 PMID:15572110
- Rac1 (Rac1): involved in, IGI with LIMK1 PMID:15572110; IEA
- Rac2 (Rac2): involved in, IGI with LIMK1 PMID:15572110; IEA
- Rho1 (Rho1): involved in, IGI with LIMK1 PMID:15572110
- RhoGAPp190 (Rho GTPase activating protein p190): involved in, IGI with LIMK1 PMID:15572110; IBA
- RhoGEF2 (Rho guanine nucleotide exchange factor 2): involved in, IGI with LIMK1 PMID:15572110
- Rok (Rho kinase): involved in, IGI with LIMK1 PMID:15572110
- sif (still life): involved in, IGI with LIMK1 PMID:15572110; IMP PMID:8999801; IBA; IEA
- ssh (slingshot): involved in, IMP PMID:15572110; IGI with sick PMID:25411210
- stan (starry night): involved in, IDA PMID:17321750
- Trim9 (Tripartite motif containing 9): involved in, IGI with fra PMID:22084112; IMP PMID:22084112; IMP PMID:24746793
- trio (trio): involved in, IGI with LIMK1 PMID:15572110

Further genes annotated to more specific terms (21):
- PlexB (Plexin B)
- spict (spichthyin)
- btl (breathless)
- shot (short stop)
- bif (bifocal)
- HDAC1 (Histone deacetylase 1)
- Lis-1 (Lissencephaly-1)
- Hr51 (Hormone receptor 51)
- fz (frizzled)
- spas (spastin)
- Ythdf (YTH N6-methyladenosine RNA binding protein)
- Wnt5 (Wnt oncogene analog 5)
- atl (atlastin)
- Fmr1 (Fragile X messenger ribonucleoprotein 1)
- DCTN1-p150 (Dynactin 1, p150 subunit)
- tap (target of Poxn)
- Vang (Van Gogh)
- pros (prospero)
- pk (prickle)
- chic (chickadee)
- Seipin (seipin)

Identifier: GO:0050770
Parent terms: is a regulation of neuron projection development; is a regulation of anatomical structure morphogenesis
Regulates: regulates axonogenesis
Child terms with annotated genes: negative regulation of axonogenesis (7); positive regulation of axonogenesis (17)
